colon cancer
Homo sapiens, Harmonizome dataset DISEASES Text-mining Gene-Disease Association Evidence Scores

A colorectal cancer that is located_in the colon. (Human Disease Ontology, DOID_219)

Set type: disease
Association: gene-disease associations from automated text-mining of biomedical literature
Measurement: association by text-mining

Genes (1346):
MLH1, TP53, MSH2, KRAS, PTGS2, NRAS, HRAS, TYMS, CASP3, APC, MSH6, CCND1, BAX, CDH1, PMS2, AKT1, EGFR, TOP1, PROM1, ODC1, KRT20, BIRC5, CDX2, CA7, PCNA,
CD44, MUC2, HNF4A, TNFSF10, LGR5, SRC, CDKN1A, EPCAM, TGFB1, IL2, BCL2L1, PIK3CA, VEGFA, CASP9, MMP7, CASP8, MACC1, PARP1, CCNB1, ABCB1, MMP9, GSTA4, MMP2, ENPP7, GSTA2,
GSTA1, PMS1, CD86, GSTA3, STAT3, PPARG, JUN, CTNNB1, KRT7, ERBB2, LGALS3, IGF1, CDX1, GAST, CD4, NQO1, CEACAM6, GUSB, ANXA5, DPYD, ZNF135, FN1, FASLG, MUC1, VDR,
TNF, CDK2, TGFBR2, CDKN2A, TYMP, XIAP, PTEN, SMAD4, PLAU, MSH3, GPA33, CEACAM5, REEP5, CALCOCO2, NEUROG1, SMUG1, GPX2, IGF2, FOS, AREG, DCC, CDC25C, CACNA1G, IGFBP3, AXIN1,
EXOSC10, LGALS7, MTOR, UGT1A1, CRABP1, ALPG, ALPP, CDK4, ALPL, ESR2, UGT1A10, MUTYH, MET, GSTM1, HDAC9, DNMT3B, CSN1S1, LEF1, HPGD, GRP, UGT1A6, IGHV3-30, ESR1, GPX1, RUNX3,
CHEK1, SASH1, KDR, ST6GAL1, CAT, LEP, GRPR, MTHFR, INS, SELE, MS4A12, TERT, FLT1, IGF1R, TNFRSF10B, DNTT, SLC35A2, NTS, PTGS1, VANGL1, APOLD1, GPX4, TIMP1, CLDN7, IFNA1,
CSK, WNT3A, CEACAM1, UGT1A8, IL6, GLB1, CDK1, GSTT2, GPX5, KLF4, FUT6, BRCA1, CASR, FGF2, GSTT2B, H3-3B, H3-3A, MAPK8, HIF1A, FASN, AXIN2, DNMT1, MYC, UGT1A9, H3-7,
CST5, CYP2W1, CDKN1B, HSPA4, CSF2, OGG1, SPHK1, ACTB, DHFR, HLA-B, HLA-A, MLH3, WNT5A, FOXP3, SOD2, MIR215, ICAM1, FUT5, NEK8, MX1, GSTP1, HDAC1, ACTG1, ALB, CHFR,
NAT2, NOTCH1, ERBB3, NR1I2, CLDN1, CASP7, MIR21, UGT1A5, UPP1, CTU1, RNF43, MIR145, METAP1D, FUT4, ABCG2, XAF1, PPARD, UGT1A7, SI, COL18A1, SPRY2, FUT3, BCL2, ST3GAL3, IGFBP7,
IL1B, AURKB, ZHX2, UGT1A4, H2AX, TSPO, ITGA2, VCL, IFT38, ERCC1, LOX, CDK8, B3GAT2, CXCL8, MUC13, NTN1, SELENOS, PLG, HBA1, ALOX5, HDAC2, TSPAN8, DCLK1, BMPR1A, CYP1A1,
GSK3B, MDM2, ZEB1, HBA2, MUC3A, NEO1, ELAVL1, SCN10A, UGT1A3, FOSL1, PTPRD, BRCA2, ITPRID2, TFF3, LGALS3BP, SPACA5, CCKBR, MGAT5, TF, ITGB1, PHLPP1, EGR1, LGR6, MIR17, CTNND1,
SST, MCRIP2, FUT7, DVL1, HABP4, CYP3A4, SIAH1, ABCC3, NMT1, METAP1, LGALS8, FURIN, EIF4EBP1, AFP, SND1, ZNF148, CHEK2, S100A4, B4GALNT2, LGALS4, GSTM2, PLA2G2A, MAPK3, EIF2AK3, RGS19,
PTPN11, AKR1B1, TDG, TIMP2, DIABLO, MMP1, VEGFC, SMAD3, IL15, IGFBP2, PTPN12, HDAC3, BECN1, MIR31, DTL, CYP2E1, FPGS, HLTF, HSP90AA1, HPSE, TENT4A, GUCY2C, RAD17, CRP, RAC3,
GLI1, EREG, NEU3, FHL2, TJP1, RAC1, POR, CDY2A, MGMT, GSR, CDK6, SELENOF, EIF4EBP3, ALPI, APAF1, TLR4, METAP2, NANOG, PAOX, CD82, CD24, CD34, PPARA, TCERG1L, ERCC2,
CDH2, XRCC1, HMGB1, IL17C, ENDOG, PBK, ANAPC10, UPRT, B3GNT6, CALR, MAPK14, SNAI1, NMU, CXCR2, ARHGEF28, PTPRJ, PHLPP2, NCAM1, CDC42, PTPN13, ANKRD50, TMEM69, ZFC3H1, CCDC83, NME9,
TNFRSF1A, GAPDH, IGF2R, CHRDL2, MAT2B, GADD45A, TM4SF5, KLRK1, NFE2L2, IL10, THBS1, PTPRT, BNIP3, CAV1, YES1, GDF15, KLK14, NOG, CTSD, TXN, CBS, BCL2L12, MTUS1, APC2, USP46,
BCL2L15, KIAA0753, TJAP1, ZDHHC1, DPY19L1, HAS2, SLC5A8, FEM1B, FAXDC2, CARD17P, SMAD7, NAT1, HOOK2, TNS1, BTRC, LIN28B, CDH3, CXCL1, CASP2, NOX1, CDCP1, SMAD2, HPGDS, SPRY1, THAP11,
GAL3ST4, CD68, PTHLH, HIC1, NHERF2, SLFN12, MYLKP1, PPIL1, SIRT1, NPR1, CCNO, SOX2, AMACR, MUC5B, DACH1, CIP2A, PROX1, AIFM1, NDUFAF2, LGALS1, AMOTL2, FZD7, JUP, KLK6, CHPF,
CTSB, IER5L, SAYSD1, MMP11, B2M, CD9, PDCD4, PTGER4, NR1H4, ZKSCAN3, G3BP1, AXL, TPM1, TXNRD1, ST3GAL1, ELANE, IL4, TBX1, ANTXR1, GSTT4, GSTT1, BAG1, TAGLN, IFITM3, NBPF10,
ANPEP, ELAC2, PALM2AKAP2, SLCO1B3, CYP1A2, HSP90B1, F3, ATF3, CYP27B1, NDRG2, RAG2, DNAH8, MT1F, LPAR2, FAM107B, TEKT5, F2, CD247, VIP, GPR137, PAK4, HSPA9, AHR, TFRC, GINS4,
EFNA3, MIR192, PKM, SRP68, KDM1A, SPP1, CA9, ZIK1, F8, GZMB, FGD1, KRT18, ALDH1A1, SH3RF2, MYB, UNG, LCK, FGFR4, CXCL12, NOCT, AGO4, PRF1, RELA, PTPA, ITGA6,
MAT2A, HMGA2, CDC25A, BIRC2, CTTN, MBTPS1, KLHDC1, NME2, CRYZ, ATG7, NOS2, PLA2G1B, CAMK2N2, ILK, PRPF6, IL1A, UGT2B4, GART, KRT8, VCAM1, HAS3, SYNE1, C19orf48P, BMP4, CES3,
NMT2, MMUT, TMED3, NAA10, KLK3, BMI1, NME4, CLIC1, BIRC3, TPT1, TM7SF3, CDY1B, CHST7, RIOX2, EPHB2, MNX1, SP1, ENTR1, B3GALT5, GAL, CALB2, L1CAM, ATOH1, ZFYVE21, GPR15LG,
DIP2B, IGFBPL1, SLC22A9, RNASEL, MAPK12, ITGA3, FSCN1, SELL, HK2, CD40, PLSCR2, MPG, ERBB4, TAP1, RAD51, USHBP1, SAC3D1, PXN, SNAI2, LEPR, APOBEC1, BMP2, MAPK15, MAPK1, CEACAM8,
ZNF143, FTH1, TIMP3, SELP, IL18, GAL3ST3, SLC10A3, HMGCR, QTRT1, FGFBP1, CHGA, SULT1A1, GDF10, CDK5RAP3, TP53TG3, DLC1, IFITM1, ATM, ODAD3, FZD8, DIXDC1, AURKA, IFNA2, CALU, MAP7,
ITIH5, ZG16B, FOXO3, WNT1, GNB5, PTGES, ETS1, FBN2, FZD1, AGO3, MTDH, STAT1, DKK1, GGT2P, DCN, SGK1, USH1C, NXPE4, DACT1, ZNF146, ALCAM, S100P, MAP3K9, TCF7L2, MRPL1,
CCNA2, AKAP3, ZNF277, REEP6, SERPINB6, RNASEH2A, PRSS22, MIR22, SERPINB3, SEBOX, LTF, FABP1, ADRM1, TTYH2, TK1, NWD1, EIF3K, SLC35B3, TMEM8B, RRM2, ZNF165, CDH17, TRAF3, TGFBR1, ALOX12,
TOMM34, ITGA5, TKTL1, RPS6KB1, PCSK6, FTL, YPEL3, WNT2, STK3, MIF, PRKAR2B, FAM133B, RARB, HS3ST4, VWA2, FBXO39, MSI1, IRS2, IMP3, PFAS, CLDN8, RAB25, CD79A, RPL29, EIF4EBP2,
TNC, SOX9, PPIG, LCT, CGN, MIR137, UMPS, PCCA, RPS6KA2, MRPL3, AKR1C4, CHST4, AHRR, SMO, MCM7, DEFA5, APP, OXT, CLDN24, ACVR2A, GLI2, CCL2, PRB2, CXCR4, IL11RA,
RPSA, CCL21, ALDH1B1, LAIR2, CCNH, CYP24A1, MIR183, EIF4E, GALNT12, RHOBTB1, AKR1B10, TICAM2, CES2, CD276, PRDX5, SFRP1, B4GALNT1, LTA4H, DNAJB8, ZNF708, ZNF138, SOX21, IKBKB, TFF2, GOLPH3L,
TNS4, ZKSCAN7, AHCY, PLP2, IRS1, RSPO2, HAPLN1, KLK10, ST14, ZBTB35, ITGAM, HDAC6, POFUT1, MIR146A, NEK11, VSIG1, MYCL, MFGE8, SHH, HELZ, CSE1L, RBFOX2, NAPSA, DPP4, DEFA6,
HMOX1, MMP14, RET, ANXA10, RTL8C, CDH13, FADD, FZD6, UBD, PAK1, CAD, CD274, XRCC6, IFNB1, CD55, CD59, CEBPB, KRT19, CCNE2, POU2AF3, TRIP4, CTLA4, CLOCK, GGT1, CHRM3,
TNFSF9, RIN1, TNFRSF10A, CSGALNACT1, PRRC2C, FBXW7, PLA2G2F, SPRED3, LRATD1, NME3, TRPV6, ANKRD27, NUCB1, HGF, KLK7, MCC, CHST5, APRG1, YY1, FCGBP, NTSR1, GRHL1, NRARP, SON, TLR9,
TAS2R14, STK11, TCF7, SPHK2, MRPS7, CXCL10, STK26, ITGB4, LAMP1, SNRK, PYY, EEF1D, CCM2, CTCF, ADAM10, WIF1, SULT1E1, GALNT1, POU2AF2, RAB2B, HES7, ARHGEF17, ARSH, ANGPT2, PI3,
MCM2, IGFBP1, KCNK16, ITGA1, LAPTM4B, RPS6, HNRNPM, SRPRB, EIF3CL, SH3BP4, MCM5, CTNNA1, NID1, SOX12, EIF2S1, MAP4, SLC5A5, DLL4, DECR1, PCSK7, IFNG, RHOXF1, RER1, MAGEE1, CCNB1IP1,
PLEKHO1, TGFB3, PPM1H, MMP3, ANGPT1, MYL12A, TGFB2, FN3K, KCMF1, GAS2, PTPN3, NEU4, SDCCAG8, MAP3K7CL, CD80, MIR186, NFKBIA, CD58, UBQLN3, SELENOW, CLEC4G, CALD1, ROR2, MAP1LC3B, IL32,
IL22, FLT3, RTN4R, MIR203A, TMSB4X, HLA-C, IDO1, MTR, ITGAV, CDHR2, TLR5, SNW1, CERS2, NR4A2, B3GNT7, IGFBP6, FAM3D, KCNK15, CXCL2, FSTL5, GSN, CHKA, RGCC, XPO1, HLA-E,
CES1, NFAM1, PTK2, KEAP1, YBX1, DHDH, FUT2, PRKN, ZNF217, RPL37, GUCA2A, LDHB, EFNB1, CD151, YWHAZ, TMPRSS11D, PIWIL3, DCK, HCAR2, SHMT1, NEMF, CABLES1, HOXB9, IGFBP4, PIWIL2,
BIRC7, RABGAP1, NOB1, CPSF6, SLC22A11, ETV4, DUSP11, TLE4, ST3GAL4, ABCA9, GPX3, RFC1, ZNF132, EZH2, UNC5A, PLK1, GMDS, NKX2-1, ARMC3, PRKDC, PFKFB3, DKK4, GPR6, VIL1, BAMBI,
DAPK1, CA4, SLC6A7, RACK1, CDA, TYRO3, CLCN4, IGFBP5, MUC6, TWIST1, CXCL14, XBP1, GNAI2, ACP3, PYGB, HSPA8, SYP, PIK3R1, LGR4, PYGL, OCLN, MYADM, CACYBP, SLC2A1, ABCA10,
ZEB2, E2F1, GPSM1, GATA6, GSTM3, CCR7, KDM4D, PPWD1, HP, ABCA6, IL13, DEFA1B, DEFA1, MIR19A, PPM1G, SULF1, BUB1, DZIP1, EZR, TIAM1, NETO2, LRRFIP2, HPR, UBXN11, AFDN,
BFAR, CTSA, RSPO1, MBD2, IGF2BP1, EFNB2, CSN2, SDC2, ING1, EIF1AX, SLC44A2, QTMAN, MYL12B, AKR1C1, NOD2, MTHFD1, FZD10, HES6, FUT8, GGH, CD226, BMP1, PTGER2, PPP2R1B, MIR93,
CD40LG, FCER1G, CYP2B6, ADAM17, RASA1, VWF, CASD1, ENG, CXCL3, HMGCS2, HDAC8, PYGM, BCL2L11, PRRC2A, KIF13B, ZFTRAF1, UVRAG, PCBD1, EPS8, POU5F1B, CLDN4, UNC5C, SLCO2A1, WRN, OSGIN2,
RHD, HSPH1, MTSS1, PGF, PLA2G3, DYRK1B, HEXB, ABCC2, CCK, PSMC6, STX1A, PDZD4, PRG1, AKAP8L, RASSF1, RAB1B, FFAR2, AOX1, DNMT3A, EIF3C, APCDD1, SRP9P1, SRP9, LDHA, CNOT2,
RASA4, PF4, DUT, EGLN3, RNGTT, LPO, CCND3, HSF1, ART1, RCC1, MS4A8, MAP2K1, MSN, EXO1, FOLR1, SRSF1, ACR, MRPL40, FGFR1, CXCR3, ADAMTSL3, CUEDC2, COLCA1, HOXB7, SUSD2,
IL17F, AR, GJA1, TRADD, SERPINE1, TSPAN3, ANXA2, PDGFRB, CDKN2B, MXRA5, HIPK2, STAT6, GOT2, SDF4, GLE1, MBL2, DCD, SENP3, MCM4, RHOT2, GOLGA5, BCAP29, PTPRE, PCSK9, KPTN,
ZDHHC9, RTN4RL2, PLBD2, ABCA5, KCTD12, RRM2B, LEMD1, CPZ, ADAP2, PUF60, ABCA8, COL13A1, UPK3A, BTF3, MLKL, IL5, PLEKHB1, GRIN3B, ASCL2, TOPORS, SUPT20H, NAP1L1, M6PR, TRAPPC10, TMEFF2,
OR4F29, KDM3A, PPP1R9B, CD22, PNPT1, PDCL2, HAL, TCN1, COASY, PF4V1, CD7, PSMB4, ST6GALNAC1, SCX, TACR2, THBD, IKZF3, CD19, ELAVL3, ANKRD11, PPAT, HSF4, TCFL5, SYNJ2BP, GPR139,
CREB3L4, PLAUR, NAGPA, RAB11FIP1, TERF2IP, KRT79, LYPD3, CTPS2, MTCH2, CCDC68, CREB5, FERMT1, COXFA4, CAV2, GALNT15, NECTIN2, POLI, SNCG, CFTR, DUSP5, MIA2, NHP2, PFKFB4, SMC3, PLS1,
RAB2A, PRDX6, ICAM2, UBE2V2, CNMD, EEF1B2, CCNB2, GUCA2B, TUBB2A, DDT, DESI2, MGAT4C, CYTL1, GRM8, ABI1, PFKFB1, H1-5, ACVR2B, TRAC, VAV3, POLR2A, RIPK3, PDE3A, ETHE1, GLG1,
FABP6, BCAM, LALBA, IL7, TRO, MIP, PDP1, PSAT1, TUBB, ZNF202, DNASE1L3, ST6GALNAC2, FKBP4, AP1G1, AAMP, CFAP410, RAB3D, BCAT2, TAPBP, SLC2A6, TANK, TNFSF4, SCRN1, TBPL1, TCN2,
ITPKB, CCNC, SLCO6A1, EPRS1, SLC31A1, CENPA, ST6GALNAC3, PIDD1, MAN2B1, ADM2, IFNA8, AGO1, FLOT2, OLFM4, PTPRA, WNT9A, CTAGE1, B4GALT1, MVP, NBPF1, MCM6, BATF3, CAMK2G, HSPA14, CPD,
RBM8A, RBPMS, H1-10, FAP, TJP2, CLDN18, LAMP2, ADORA3, GRIK4, HSPA1A, P2RY6, LY75, C1orf167, APOB, LONP1, MICA, INTU, GPR39, UGT2B7, ABCA2, SLC22A3, BMP5, FBXO32, KLF5, GFRA1,
SLCO1C1, PMEL, AKR1C2, CDC20, GP6, SART3, LTBR, DSP, EIF4G1, NEU2, TGM1, SLCO4A1, ATR, SLC15A4, BBS2, GP5, CAVIN2, CIAPIN1, SELPLG, PIWIL1, CTNNBIP1
